Set: forebrain neural plate
Species: Danio rerio
Database: FishEnrichr library Phenotype GeneRIF Predicted zscore
Set type: genes predicted for the term from their co-expression with genes already linked to it

Genes (43):
- zic3 (zic family member 3 heterotaxy 1 (odd-paired homolog, Drosophila))
- celf2 (cugbp, Elav-like family member 2)
- agrn (agrin)
- scube1 (signal peptide, CUB domain, EGF-like 1)
- nr4a3 (nuclear receptor subfamily 4, group A, member 3)
- olfm1b (olfactomedin 1b)
- vsx2 (visual system homeobox 2)
- six3b (SIX homeobox 3b)
- nr2e1 (nuclear receptor subfamily 2, group E, member 1)
- hmx1 (H6 family homeobox 1)
- tcf7l2 (transcription factor 7 like 2)
- ncam1a (neural cell adhesion molecule 1a)
- irx4a (iroquois homeobox 4a)
- gbx2 (gastrulation brain homeobox 2)
- rax (retina and anterior neural fold homeobox)
- kcnip3b (potassium voltage-gated channel interacting protein 3b)
- pax3b (paired box 3b)
- ptmaa (prothymosin alpha a)
- pax6b (paired box 6b)
- shhb (sonic hedgehog signaling molecule b)
- insm1a (INSM transcriptional repressor 1a)
- msi2b (musashi RNA-binding protein 2b)
- opn4.1 (opsin 4.1)
- zic1 (zic family member 1 (odd-paired homolog, Drosophila))
- mab21l1 (mab-21-like 1)
- fzd3a (frizzled class receptor 3a)
- ctnnb1 (catenin beta 1)
- gnb1a (G protein subunit beta 1a)
- robo3 (roundabout, axon guidance receptor, homolog 3 (Drosophila))
- nrarpb (NOTCH regulated ankyrin repeat protein b)
- ihhb (Indian hedgehog signaling molecule b)
- fezf2 (FEZ family zinc finger 2)
- sim1a (SIM bHLH transcription factor 1a)
- bhlhe22 (basic helix-loop-helix family, member e22)
- pcdh15a (protocadherin-related 15a)
- zbtb33 (zinc finger and BTB domain containing 33)
- ewsr1a (EWS RNA binding protein 1a)
- otx1 (orthodenticle homeobox 1)
- otx2b (orthodenticle homeobox 2b)
- six7 (SIX homeobox 7)
- hsp90aa1.2 (heat shock protein 90 alpha family class A member 1, tandem duplicate 2)
- hsp70.3 (heat shock cognate 70-kd protein, tandem duplicate 3)
- sema6a (sema domain, transmembrane domain (TM), and cytoplasmic domain, (semaphorin) 6A)
